Transcription factor: PRDM8 (PR/SET domain 8)
Species: Homo sapiens
Database: ChEA3 tissue library, circulatory
Content: genes co-expressed with the factor in samples of this tissue

Co-expressed genes (300):
SELPLG, SFT2D1, UPK1B, RPS21P4, RTL5, SH3KBP1, ARMH1, LMF1, EEIG1, CYB561D2, RADX, FGF22, CDKN2D, RPL13AP7, LPAL2, ADGRE5, LPXN, NSMCE3, NXNL1, PYROXD2, TMEM92, MMP19, CARM1LP, LYPD3, C9orf50,
SLC10A3, RPL23AP8, AL121657.4, ZFYVE27, QNG1, CYP2W1, ESPNL, AC245100.1, AC093106.4, RP11-366L18.1, QTGAL, AC005786.3, CFAP52, RP11-318G8.1, COX4I1P2, AC092570.3, KRT18P59, AC007881.4, STK33P1, RPS29P6, RP11-34P1.4, ATP2B1, AC096649.1, RPL36AP53, RPL34P33,
TMPRSS7, RPL35P8, CTD-2583A14.1, AC015977.5, DOK2, RPL31P59, RP11-157L10.1, CRTAM, RPL10AP5, HIGD1AP10, RP11-118F2.2, RP11-216P16.6, ACER1, RP11-124G5.1, CFAP96, RP3-455J7.3, KBTBD8, AC073325.2, RP11-57G10.1, BEST2, RPL39P, COXFA4P2, NIFKP3, SEM1P1, RP11-563H6.1,
CTC-550B14.1, RP3-399J4.2, RP11-213N20.1, RP11-104C4.6, FUT6, CD44, TNFRSF4, RPL21P42, RP11-510M2.7, CYCSP46, RP11-191L9.5, GNG5P3, RP1-6P5.2, RPL21P40, DSG3, FRG1KP, TP53AIP1, AC004824.1, AC004824.2, AC068538.2, RPL27AP, PDCD5P2, RP11-666A8.11, STX4, PSTPIP1,
RP11-764I5.1, RP11-25H11.1, AC017079.4, RP11-147K6.2, RPL41P2, AC083863.5, RP11-360O19.5, HNF1A, ADGRG4, RP11-57G22.1, RPS27P15, GZMM, RP11-120J4.1, RP11-115D7.3, NBPF14, RP11-321A17.3, CALB2, RPL21P3, AF165138.7, AC072052.7, AC093716.1, RP11-631M6.2, TPT1P7, RP11-438P9.1, RP11-216N21.1,
AC013429.4, GALNT3, RP11-451M19.2, RPS17P8, RP11-108B14.4, RP11-425L10.1, RP11-463H24.1, RPL21P126, C10orf143, AC006445.7, RP11-734C14.2, SP140, RP11-395C3.1, AC006445.6, RPS12P24, RPL23AP44, GCH1, CXCL8, FMO4, RP11-389O22.5, AC098828.3, VWA7, RPL21P103, FTH1P11, GLYATL2,
FCER1A, LYLDT1, PIP4P2, RP11-331G2.6, RP13-235E23.1, RPL23AP46, RP11-166B14.1, RP11-275I14.2, CIB1, AL928654.7, RPL7P29, TMEM210, RPL35P9, SMIM1, TRBV29OR9-2, RP11-447H19.4, RP11-343B5.1, AC016691.2, CCL15, RP1-95L4.3, S100A8, ZAP70, AC105052.1, RP11-715I4.1, USP9YP3,
RP11-10G12.2, LTB, CTD-3141N22.1, C2orf80, RPL38P4, CALCB, RPL21P13, CFHR3, CTD-2301A4.1, RPL37P23, ELOBP1, C3AR1, ASIC4, APOBEC3H, RPL34P23, RP11-360D2.2, RP11-436J20.1, CELA2A, SEPTIN7P3, CYCSP55, NBPF19, MYL11, RP11-478C6.4, MTHFS, CTD-3214H19.12,
RP3-522D1.2, RP3-403A15.1, RPSAP24, MYL6P1, HSPE1P7, RPL36AP55, RPS12P2, RPS27P23, KRT10, FXYD7, CLBA1, GPR84, RPS3P1, RP1-102E24.9, FLJ42102, CYP2F1, SH2D1A, RPL21P107, AC007969.4, RPL3P13, AC131263.1, AC090154.1, NKX3-2, AC007347.1, SLC6A11,
AC068831.11, RPL36AP10, AKR1C7P, CTC-463N11.1, RFX4, RP11-291H24.1, AL355480.3, TPTE2P1, RP11-72H11.1, CXorf65, FLACC1, RP11-440E5.1, PSMA6P2, RP11-497K15.1, RP11-511B7.1, UTP3, WHRN, RP4-570O12.2, GJB2, CDH18, FAS, RP11-496H15.2, RP11-254A17.1, RP11-77K12.7, AC079354.6,
FAM229B, KCNN1, RP11-641C17.1, DTHD1, RPS20P32, KRTCAP3, RP11-193F5.4, XXBAC-BCX105G6.12, RP11-851M3.1, RP11-175B9.3, ELOBP2, RP11-502F1.2, RPL21P23, RGS10, RPL17P51, AC005086.1, RP4-612B18.1, GALNTL5, RP11-496H1.1, IPMKP1, TNFRSF18, DBIP1, RP1-232L24.1, AC097713.5, PABPC1P3,
RP11-364B6.2, RP11-165H4.2, OR8S1, FGF21, FBXL12, EIF1P5, CYP2D7, AC012671.2, RP11-328L11.1, RP11-481E4.1, PIWIL3, GOLGA8IP, TRGV2, DYNLL1P6, RP11-209A2.1, CTD-2014B16.2, PDCD1, CLEC4A, RP11-206L10.8, ALK, RP11-195C7.2, PABPC1P5, BASP1, RP11-415I12.1, RP11-537I16.2
